Regulation of glycolysis by fructose 2,6-bisphosphate metabolism
Homo sapiens, Harmonizome dataset Reactome Pathways 2024

Link: https://reactome.org/PathwayBrowser/#/R-HSA-9634600
Set type: pathway
Association: protein-pathway associations from curated pathways
Measurement: association by literature curation

Genes (12):
PFKFB1, PFKFB2, PFKFB3, PFKFB4, PPP2CA, PPP2CB, PPP2R1A, PPP2R1B, PPP2R5D, PRKACA, PRKACB, PRKACG
